muscle cell of abdominal 2 ventral acute muscle 1
Drosophila melanogaster, FlyBase phenotype annotations (phenotypic class, or the anatomical structure affected)

Any muscle cell (FBbt:00005074) that is part of some abdominal 2 ventral acute muscle 1 (FBbt:00058508).

Identifier: FBbt:00000689
Synonyms: A2 VA1 cell
Parent terms: is a muscle cell of A1-7 ventral acute muscle 1; is a abdominal 2 ventral acute muscle cell; part of abdominal 2 ventral acute muscle 1

Genes whose perturbation gives this phenotype (2):
- Dr (Drop): Dr<Δ68> PMID:9486795
- Ubx (Ultrabithorax): Ubx<9.22> (precursor) PMID:7600955
